Gene list: GOMF_LIPASE_ACTIVITY
Species: Homo sapiens
Database: MSigDB 2026.2.Hs, GO molecular function
Description: lipase activity
Exact source: GO:0016298

Members (139):
PRDX6, LIPE, LIPF, SEC23IP, FAAH, PLA2G12A, ABHD16A, PNLIPRP1, PLAAT2, PGAP6, ABHD6, PLA2G4E, SMPD4, FAM135B, LPL, PLA2G2E, PLD6, CHRM3, PLB1, PLA2G4B, DDHD1, PLA2G4C, PROCA1, CHRM1, LYPLA1,
PLCG1, LIPA, ASPG, PNLIPRP2, ENPP2, DAGLB, PLA2G2F, PLAAT5, PLAAT3, PNPLA4, DAGLA, PNPLA8, LIPG, GPLD1, LIPI, LIPJ, PLD2, MGLL, PITPNM3, GDPD2, SGMS1, PLCD3, ABHD11, PNPLA5, CEL,
CES2, PLAAT1, LGALS13, EDNRA, CCR1, NAPEPLD, AADAC, LIPM, OC90, PLBD2, PLCL1, PLA2G2D, PLA2G15, PNLIPRP3, LCAT, PNPLA3, PNLIP, ABHD4, PLA2G12B, PLA2G2A, GDPD1, ABHD12B, LIPK, SMPDL3B, CES1,
PLCH2, PLA1A, PLCE1, ABHD16B, ENPP7, GDPD3, F2RL2, PDIA3, GDPD5, LYPLAL1, CCL5, ABHD2, ABHD12, PLCL2, PLCD4, LYPLA2, PNPLA7, SGMS2, DGAT1, PNPLA6, ABHD5, PLCB3, PLCB1, PLA2G2C, GDPD4,
PLA2G1B, ABHD8, SMPD1, CCR5, DDHD2, BDKRB2, PLA2G7, PLD1, LIPC, LDAH, SMPD3, LIPH, GDE1, PLCD1, PLA2G4A, NOTUM, PLCG2, PLCB2, PLA2G4F, LIPN, CHRM5, PLCB4, PLAAT4, NCEH1, PLA2G5,
ABHD15, PLCZ1, ABHD1, PHOSPHO1, PLCH1, PLA2G6, PLA2G10, SMPD2, EPHX1, PLA2G4D, PNPLA2, FAM135A, ABHD3, PLA2G3
